spinal cord lesions
Homo sapiens, Harmonizome dataset HPO Gene-Disease Associations

Link: http://compbio.charite.de/hpoweb/showterm?id=HP:0100561
Set type: phenotype
Association: gene-phenotype associations by mapping disease genes to disease phenotypes
Measurement: association by data aggregation

Genes (8):
- CCNQ (cyclin Q)
- DDR2 (discoidin domain receptor tyrosine kinase 2)
- HMGA2 (high mobility group AT-hook 2)
- LEMD3 (LEM domain containing 3)
- NOTCH2 (notch receptor 2)
- NRAS (NRAS proto-oncogene, GTPase)
- RUNX2 (RUNX family transcription factor 2)
- SH2B1 (SH2B adaptor protein 1)
